Ncoa3 (nuclear receptor coactivator 3) (part 3 of 3)
Mus musculus, TFLink, small- and large-scale evidence

Targets, continued:
Rabac1, Rabep1, Rabep2, Rabgap1, Rabgap1l, Rabgef1, Rabggta, Rabggtb, Rabif, Rabl3, Rabl6, Rac1, Rac3, Rack1, Rad1, Rad17, Rad18, Rad21, Rad23b, Rad50, Rad51, Rad51ap1, Rad51b, Rad51c, Rad52,
Rad54b, Rad54l2, Rad9a, Rad9b, Rae1, Raf1, Rai1, Rai14, Rai2, Rala, Ralb, Ralbp1, Ralgapa1, Ralgapa2, Ralgapb, Ralgds, Ralgps1, Raly, Ramacl, Ramp1, Ramp2, Ran, Ranbp1, Ranbp10, Ranbp2,
Ranbp3, Ranbp6, Ranbp9, Rangrf, Rap1b, Rap1gap, Rap2a, Rapgef1, Rapgef2, Rapgef4, Rapgef6, Rapgefl1, Raph1, Rapsn, Rara, Rarb, Rarres2, Rars1, Rars2, Rasa1, Rasa2, Rasa3, Rasa4, Rasal1, Rasal2,
Rasgrp2, Rasgrp3, Rasl10b, Rasl11a, Rasl2-9, Rassf1, Rassf2, Rassf3, Rassf5, Rassf6, Rassf7, Rassf8, Raver1, Rb1, Rb1cc1, Rbak, Rbbp4, Rbbp5, Rbbp6, Rbbp7, Rbbp8, Rbbp9, Rbck1, Rbfa, Rbfox2,
Rbis, Rbks, Rbl1, Rbl2, Rbm10, Rbm12, Rbm14, Rbm15, Rbm17, Rbm18, Rbm19, Rbm25, Rbm26, Rbm27, Rbm3, Rbm33, Rbm34, Rbm38, Rbm39, Rbm42, Rbm43, Rbm45, Rbm47, Rbm48, Rbm4b,
Rbm5, Rbm6, Rbm7, Rbm8a, Rbms3, Rbmxl1, Rbp4, Rbp7, Rbpj, Rbpms, Rbpms2, Rbsn, Rbx1, Rc3h1, Rc3h2, Rcan1, Rcan3, Rcbtb1, Rcbtb2, Rcc1, Rcc1l, Rcc2, Rccd1, Rce1, Rchy1,
Rcl1, Rcn1, Rcn2, Rcor1, Rcor2, Rcor3, Rcsd1, Rd3, Rdh1, Rdh10, Rdh11, Rdh13, Rdh14, Rdh16, Rdh16f1, Rdh16f2, Rdh5, Rdh7, Rdh9, Rdm1, Rdx, Recql, Recql4, Recql5, Reep2,
Reep5, Reep6, Rela, Relb, Relch, Rell1, Rell2, Relt, Rem2, Rep15, Repin1, Reps1, Reps2, Rer1, Rere, Rerg, Resf1, Retreg1, Retreg2, Retreg3, Retsat, Rev1, Rev3l, Rex1bd, Rexo1,
Rexo2, Rexo4, Rexo5, Rfc1, Rfc2, Rfc3, Rfc4, Rfc5, Rfesd, Rffl, Rfk, Rfng, Rftn1, Rfx1, Rfx2, Rfx3, Rfx5, Rfxank, Rfxap, Rgcc, Rgl1, Rgl2, Rgma, Rgmb, Rgp1,
Rgs12, Rgs16, Rgs19, Rgs2, Rgs3, Rgs6, Rgs9, Rgsl1, Rhbdd1, Rhbdf1, Rhbdf2, Rhebl1, Rhno1, Rhoa, Rhobtb1, Rhobtb2, Rhobtb3, Rhoc, Rhod, Rhof, Rhoj, Rhot1, Rhot2, Rhou, Rhpn1,
Rhpn2, Ribc1, Ric1, Ric8a, Ric8b, Rictor, Rida, Rif1, Rigi, Rilp, Rilpl2, Rimkla, Rims1, Rin3, Ring1, Rint1, Riok2, Riok3, Riox1, Riox2, Ripk1, Ripk4, Ripor1, Ripply1, Rit1,
Rita1, Rlf, Rlim, Rmc1, Rmdn1, Rmdn2, Rmdn3, Rmi1, Rmnd1, Rmnd5a, Rmnd5b, Rmp64, Rnaseh1, Rnaseh2a, Rnaseh2c, Rnasek, Rnaset2a, Rnaset2b, Rnd1, Rnd2, Rnd3, Rnf10, Rnf103, Rnf11, Rnf111,
Rnf113a1, Rnf114, Rnf115, Rnf121, Rnf123, Rnf125, Rnf126, Rnf128, Rnf13, Rnf130, Rnf135, Rnf138, Rnf139, Rnf14, Rnf141, Rnf144a, Rnf144b, Rnf145, Rnf146, Rnf149, Rnf150, Rnf152, Rnf166, Rnf167, Rnf168,
Rnf169, Rnf170, Rnf181, Rnf183, Rnf185, Rnf186, Rnf187, Rnf19a, Rnf19b, Rnf2, Rnf214, Rnf215, Rnf216, Rnf220, Rnf225, Rnf227, Rnf24, Rnf25, Rnf26, Rnf31, Rnf32, Rnf38, Rnf39, Rnf4, Rnf40,
Rnf41, Rnf43, Rnf44, Rnf5, Rnf6, Rnf7, Rnf8, Rnft1, Rnft2, Rngtt, Rnh1, Rnmt, Rnpc3, Rnpep, Rnpepl1, Ro60, Robo3, Rock1, Rock2, Rogdi, Rom1, Romo1, Ropn1, Ropn1l, Ror1,
Rorc, Rp9, Rpa1, Rpain, Rpap1, Rpap2, Rpe, Rpf1, Rpf2, Rpgrip1l, Rpia, Rpl10, Rpl10a, Rpl11, Rpl12, Rpl13, Rpl13a, Rpl14, Rpl15, Rpl18, Rpl19, Rpl21, Rpl22, Rpl22l1, Rpl23,
Rpl24, Rpl26, Rpl27, Rpl27a, Rpl28, Rpl29, Rpl3, Rpl30, Rpl31, Rpl32, Rpl34, Rpl35, Rpl35a, Rpl36, Rpl37, Rpl38, Rpl39, Rpl4, Rpl5, Rpl6, Rpl7, Rpl7a, Rpl7l1, Rpl9, Rplp0,
Rplp1, Rplp2, Rpn1, Rpn2, Rpp14, Rpp21, Rpp25, Rpp25l, Rpp38, Rprd1a, Rprd1b, Rprd2, Rps10, Rps11, Rps12, Rps14, Rps15, Rps15a, Rps16, Rps17, Rps18, Rps19, Rps2, Rps20, Rps21,
Rps23, Rps23rg1, Rps25, Rps27, Rps27a, Rps27l, Rps29, Rps3, Rps3a1, Rps4x, Rps5, Rps6, Rps6ka1, Rps6ka2, Rps6ka3, Rps6ka4, Rps6ka5, Rps6kb1, Rps6kb2, Rps6kc1, Rps6kl1, Rps7, Rps9, Rpsa, Rptor,
Rpusd1, Rpusd2, Rpusd4, Rraga, Rragc, Rragd, Rras, Rras2, Rrbp1, Rreb1, Rrh, Rrm1, Rrm2b, Rrn3, Rrp1, Rrp12, Rrp15, Rrp1b, Rrp36, Rrp7a, Rrp8, Rrp9, Rrs1, Rsad1, Rsbn1,
Rsbn1l, Rsf1, Rsl1, Rsl1d1, Rsl24d1, Rsph1, Rsph14, Rsph3a, Rsph3b, Rspry1, Rsrc1, Rsrc2, Rsrp1, Rsu1, Rtca, Rtcb, Rtel1, Rtf1, Rtf2, Rtkn, Rtl8b, Rtn3, Rtn4, Rtn4ip1, Rtn4rl1,
Rtp3, Rtraf, Rttn, Rubcn, Rufy1, Rufy2, Rufy3, Rufy4, Rundc1, Rundc3a, Rundc3b, Runx2, Runx3, Rusc1, Rusc2, Rusf1, Ruvbl1, Ruvbl2, Rwdd1, Rwdd2b, Rwdd3, Rwdd4a, Rxra, Rxrb, Rxrg,
Rxylt1, Rybp, S100a1, S100a10, S100a13, S100a14, S100a16, S100pbp, S1pr1, S1pr3, S1pr5, Saa4, Saal1, Sack1c, Sack1d, Sack1g, Sacm1l, Sae1, Safb, Safb2, Sall2, Samd1, Samd13, Samd14, Samd15,
Samd4, Samd8, Samhd1, Sanbr, Sap25, Sap30, Sap30bp, Sap30l, Sar1a, Saraf, Sardh, Sarnp, Sars2, Sart1, Sart3, Sash1, Sass6, Sat1, Satb1, Satb2, Sav1, Saxo5, Saxo6, Saysd1, Sbds,
Sbf1, Sbf2, Sbno1, Sbno2, Sbsn, Sc5d, Scaf1, Scaf11, Scaf4, Scaf8, Scai, Scamp1, Scamp2, Scamp3, Scamp5, Scand1, Scap, Scarb1, Scarb2, Scarf1, Sccpdh, Scd1, Scfd2, Scgb1c1, Schip1,
Sclt1, Scly, Scmh1, Scn2a, Scn3a, Scn5a, Scn8a, Scnm1, Scnn1g, Sco1, Sco2, Scp2, Scpep1, Scrib, Scrn2, Scrn3, Scrt1, Sct, Scube3, Scyl1, Scyl2, Scyl3, Sdad1, Sdc1, Sdc2,
Sdc3, Sdcbp, Sdccag8, Sde2, Sdf2, Sdf2l1, Sdf4, Sdha, Sdhaf2, Sdhaf4, Sdhc, Sdhd, Sdk1, Sdk2, Sdr39u1, Sdr42e1, Sdr9c7, Sds, Sdsl, Sec11a, Sec13, Sec14l1, Sec14l2, Sec14l4, Sec14l5,
Sec16a, Sec16b, Sec22a, Sec22b, Sec22c, Sec23a, Sec23b, Sec24a, Sec24b, Sec24c, Sec24d, Sec31a, Sec31b, Sec61a1, Sec61a2, Sec61b, Sec61g, Sec62, Sec63, Secisbp2, Secisbp2l, Sectm1b, Sel1l, Sel1l3, Selenbp1,
Selenbp2, Selenof, Selenoh, Selenoi, Selenok, Selenop, Selenos, Selenot, Selenov, Selenow, Sem1, Sema3b, Sema3g, Sema4a, Sema4b, Sema4c, Sema4g, Sema5a, Sema5b, Sema6a, Sema6c, Sema6d, Senp1, Senp3, Senp5,
Senp6, Senp7, Senp8, Sephs1, Sephs2, Sepsecs, Septin1, Septin10, Septin11, Septin2, Septin7, Septin8, Septin9, Serac1, Serbp1, Serf1, Serf2, Sergef, Serhl, Serinc1, Serinc4, Serinc5, Serpina10, Serpina11, Serpina1a,
Serpina1b, Serpina1c, Serpina1d, Serpina3k, Serpina3m, Serpina3n, Serpina6, Serpina7, Serpinb2, Serpinb6b, Serpinc1, Serpind1, Serpine1, Serpine2, Serpinf1, Serpinf2, Serping1, Serpini1, Sertad1, Sertad2, Sertad3, Sesn1, Sesn2, Sesn3, Set,
Setbp1, Setd1a, Setd2, Setd3, Setd5, Setd6, Setd7, Setmar, Setx, Sez6, Sez6l2, Sf1, Sf3a1, Sf3a2, Sf3a3, Sf3b1, Sf3b2, Sf3b4, Sfi1, Sfmbt1, Sfpq, Sfrp1, Sfswap, Sft2d1, Sft2d2,
Sfxn1, Sfxn2, Sfxn3, Sfxn5, Sgcb, Sgce, Sgf29, Sgip1, Sgk1, Sgk2, Sgk3, Sgms1, Sgo1, Sgo2, Sgpp1, Sgsh, Sgsm2, Sgsm3, Sgta, Sgtb, Sh2b1, Sh2b3, Sh2d3c, Sh2d4a, Sh3bgrl2,
Sh3bgrl3, Sh3bp1, Sh3bp4, Sh3bp5, Sh3bp5l, Sh3d19, Sh3gl1, Sh3glb1, Sh3glb2, Sh3kbp1, Sh3pxd2a, Sh3rf1, Sh3tc1, Sh3yl1, Sharpin, Shb, Shc1, Shc4, Shcbp1l, Shd, She, Shf, Shfl, Shisa5, Shisa7,
Shld1, Shld2, Shmt1, Shmt2, Shoc2, Shpk, Shprh, Shq1, Shroom1, Shroom2, Shroom3, Siae, Siah1a, Siah1b, Siah2, Sidt2, Siglec1, Sigmar1, Sik1, Sik2, Sik3, Sil1, Simc1, Sin3a, Sin3b,
Sinhcaf, Sipa1, Sipa1l1, Sipa1l3, Sir2l1, Siral2, Sirpa, Sirt1, Sirt2, Sirt4, Sirt5, Sirt6, Sirt7, Siva1, Six5, Six6, Ska1, Ska2, Ska3, Skap2, Ski, Skic2, Skic3, Skic8, Skil,
Skp1, Skp2, Slbp, Slc10a1, Slc10a2, Slc10a3, Slc10a5, Slc10a6, Slc10a7, Slc11a2, Slc12a2, Slc12a4, Slc12a5, Slc12a6, Slc12a7, Slc13a3, Slc13a4, Slc13a5, Slc15a2, Slc15a3, Slc15a4, Slc15a5, Slc16a11, Slc16a12, Slc16a2,
Slc16a5, Slc16a6, Slc17a2, Slc17a3, Slc17a5, Slc17a6, Slc17a7, Slc17a8, Slc17a9, Slc18a1, Slc18b1, Slc19a1, Slc19a2, Slc1a2, Slc1a4, Slc1a5, Slc20a1, Slc20a2, Slc22a1, Slc22a17, Slc22a21, Slc22a23, Slc22a26, Slc22a27, Slc22a28,
Slc22a29, Slc22a30, Slc22a4, Slc22a5, Slc22a7, Slc23a1, Slc23a2, Slc25a1, Slc25a10, Slc25a11, Slc25a12, Slc25a13, Slc25a16, Slc25a17, Slc25a19, Slc25a20, Slc25a22, Slc25a23, Slc25a25, Slc25a27, Slc25a28, Slc25a29, Slc25a3, Slc25a30, Slc25a32,
Slc25a33, Slc25a35, Slc25a36, Slc25a38, Slc25a39, Slc25a4, Slc25a42, Slc25a44, Slc25a45, Slc25a46, Slc25a47, Slc25a5, Slc25a51, Slc25a53, Slc26a1, Slc26a11, Slc26a2, Slc26a6, Slc27a2, Slc27a5, Slc28a1, Slc29a1, Slc29a2, Slc29a3, Slc2a1,
Slc2a2, Slc2a3, Slc2a4, Slc2a5, Slc2a9, Slc30a1, Slc30a10, Slc30a3, Slc30a4, Slc30a5, Slc30a6, Slc30a7, Slc30a9, Slc31a1, Slc31a2, Slc33a1, Slc33a2, Slc34a2, Slc35a1, Slc35a2, Slc35a3, Slc35a4, Slc35a5, Slc35b1, Slc35b2,
Slc35b3, Slc35c1, Slc35d1, Slc35d2, Slc35e2, Slc35e3, Slc35e4, Slc35f5, Slc35f6, Slc35g1, Slc35h1, Slc36a1, Slc36a4, Slc37a1, Slc37a2, Slc37a3, Slc38a10, Slc38a12, Slc38a3, Slc38a4, Slc38a7, Slc38a9, Slc39a1, Slc39a10, Slc39a11,
Slc39a13, Slc39a14, Slc39a2, Slc39a3, Slc39a6, Slc39a7, Slc39a9, Slc3a1, Slc3a2, Slc40a1, Slc41a2, Slc41a3, Slc43a1, Slc43a2, Slc44a1, Slc45a3, Slc45a4, Slc47a1, Slc48a1, Slc49a4, Slc4a1ap, Slc4a2, Slc4a3, Slc4a4, Slc4a8,
Slc50a1, Slc51b, Slc52a2, Slc5a3, Slc5a6, Slc60a2a, Slc60a2b, Slc61a1, Slc66a1, Slc66a2, Slc67a1, Slc68a1, Slc68a2, Slc6a1, Slc6a12, Slc6a13, Slc6a16, Slc6a19, Slc6a4, Slc6a6, Slc6a8, Slc6a9, Slc71a2, Slc72a1, Slc75a1,
Slc7a10, Slc7a15, Slc7a5, Slc7a6os, Slc7a7, Slc8a2, Slc8b1, Slc9a1, Slc9a4, Slc9a5, Slc9a7, Slc9a8, Slc9d1, Slco1a1, Slco1a7, Slco1a8, Slco1b2, Slco1c1, Slco2a1, Slco2b1, Slco3a1, Slf1, Slf2, Slfn5, Slfn8,
Slit2, Slitrk5, Slk, Slpi, Sltm, Slu7, Slx1b, Slx4, Slx9, Smad1, Smad2, Smad3, Smad4, Smad5, Smad6, Smad7, Smap1, Smap2, Smarca4, Smarca5, Smarcad1, Smarcal1, Smarcb1, Smarcc1, Smarcc2,
Smarcd1, Smarcd2, Smarcd3, Smbd1, Smc1a, Smc2, Smc3, Smc4, Smc5, Smc6, Smchd1, Smco2, Smcr8, Smdt1, Smg1, Smg5, Smg6, Smg7, Smg8, Smg9, Smim10l1, Smim11, Smim12, Smim14, Smim17,
Smim24, Smim29, Smim3, Smim33, Smim35, Smim7, Smim8, Smlr1, Smn1, Smndc1, Smoc1, Smox, Smpd1, Smpd2, Smpd3, Smpd5, Smpdl3b, Sms, Smtn, Smu1, Smurf1, Smurf2, Smyd2, Smyd3, Smyd4,
Smyd5, Snai1, Snai3, Snap23, Snap29, Snap47, Snapc1, Snapc3, Snapc4, Sncaip, Snd1, Sned1, Snf8, Snip1, Snn, Snorc, Snrnp200, Snrnp27, Snrnp35, Snrnp40, Snrnp48, Snrnp70, Snrpa, Snrpa1, Snrpb,
Snrpb2, Snrpc, Snrpd1, Snrpd2, Snrpd3, Snrpe, Snrpf, Snrpg, Snta1, Sntb1, Sntb2, Snupn, Snw1, Snx1, Snx10, Snx11, Snx13, Snx15, Snx16, Snx17, Snx18, Snx2, Snx21, Snx24, Snx25,
Snx27, Snx29, Snx3, Snx30, Snx32, Snx33, Snx4, Snx5, Snx6, Snx7, Snx8, Snx9, Soat1, Soat2, Socs1, Socs2, Socs3, Socs4, Socs5, Socs6, Socs7, Sod2, Sod3, Son, Sorbs2,
Sorbs3, Sorcs2, Sort1, Sos1, Sos2, Sowahb, Sowahc, Sox12, Sox13, Sox5, Sox7, Sox8, Sp1, Sp3, Sp4, Spa17, Spaca6, Spaca9, Spag16, Spag17, Spag4, Spag5, Spag7, Spag8, Spag9,
Spast, Spata1, Spata13, Spata17, Spata2, Spata2l, Spata33, Spata6, Spata6l, Spats2, Spc24, Spc25, Spcs1, Spcs2, Spcs3, Spdl1, Spdya, Spdye4b, Specc1, Specc1l, Speer4c2, Spef1l, Spg11, Spg7, Sphk1,
Sphk2, Spi1, Spic, Spice1, Spidr, Spin1, Spin4, Spindoc, Spink10, Spink4, Spint2, Spmip2, Spmip7, Spns1, Spns2, Spock2, Spop, Spout1, Spp2, Sppl2a, Spr, Spred1, Spred2, Spred3, Spring1,
Spry4, Spryd3, Spryd4, Spryd7, Spsb1, Spsb2, Spsb3, Spsb4, Sptan1, Sptb, Sptbn1, Sptbn4, Sptlc1, Sptlc2, Sptssa, Sptssb, Spty2d1, Sqor, Sqstm1, Sra1, Srbd1, Srcap, Srd5a1, Srd5a3, Srebf1,
Srebf2, Srek1ip1, Srf, Srfbp1, Srgap2, Srgap3, Sri, Srl, Srm, Srp14, Srp19, Srp72, Srp9, Srpk1, Srpk2, Srpra, Srr, Srrm2, Srrm3, Srrt, Srsf1, Srsf10, Srsf11, Srsf2, Srsf4,
Srsf5, Srsf6, Srsf7, Srsf9, Srxn1, Ss18, Ss18l1, Ss18l2, Ssb, Ssbp1, Ssbp2, Ssbp3, Ssc4d, Ssh1, Ssh2, Ssh3, Ssmem1, Ssna1, Sspo, Ssr3, Ssr4, Ssrp1, Ssx2ip, St13, St18,
St3gal2, St3gal4, St3gal5, St6gal1, St6galnac2, St6galnac3, St6galnac4, St6galnac6, St7, St7l, St8sia3, Stab2, Stag1, Stag2, Stag3, Stam, Stam2, Stambp, Stap2, Stard10, Stard13, Stard3, Stard4, Stard5, Stard7,
Stard9, Stat3, Stat5a, Stat5b, Stat6, Stau1, Stau2, Steap1, Steap3, Steap4, Stil, Stim1, Stim2, Stimate, Stip1, Stk10, Stk11, Stk11ip, Stk17b, Stk24, Stk25, Stk3, Stk32c, Stk35, Stk36,
Stk38, Stk38l, Stk39, Stk4, Stk40, Stkld1, Stmn1, Stom, Stoml1, Stoml2, Ston1, Ston2, Stox1, Stpg1, Stra6l, Strada, Stradb, Strap, Strbp, Strip2, Strn3, Stt3a, Stub1, Stum, Stx12,
Stx16, Stx18, Stx3, Stx4a, Stx5a, Stx6, Stx8, Stxbp1, Stxbp3, Stxbp4, Stxbp5, Stxbp5l, Stxbp6, Styx, Styxl1, Sucla2, Suclg1, Sucnr1, Suco, Suds3, Sugct, Sugp2, Sugt1, Sulf2, Sult1a1,
Sult1b1, Sult1c2, Sult1d1, Sult2a3, Sult2a7, Sult2a8, Sult5a1, Sumf1, Sumf2, Sumo2, Sumo3, Sun1, Sun2, Suox, Supt20, Supt3, Supt4a, Supt6, Supt7l, Supv3l1, Surf1, Surf2, Surf4, Surf6, Susd1,
Susd2, Susd4, Susd6, Suv39h2, Suz12, Svbp, Svil, Svip, Swap70, Swi5, Swsap1, Swt1, Syce2, Sycp2l, Sycp3, Syde2, Sympk, Syn3, Sync, Syncrip, Syne2, Syne3, Syne4, Syngr1, Syngr2,
Syngr4, Synj2, Synj2bp, Synm, Synpo, Synrg, Syp, Sypl1, Sys1, Syt12, Syt7, Syvn1, Szrd1, Szt2, Taar8a, Tab1, Tab2, Tab3, Tacc1, Tacc2, Taco1, Tada1, Tada2a, Tada2b, Taf1,
Taf11, Taf12, Taf13, Taf15, Taf1a, Taf1b, Taf1c, Taf1d, Taf3, Taf4, Taf4b, Taf5, Taf5l, Taf6, Taf6l, Taf7, Taf8, Taf9, Tagap1, Tagln2, Tal1, Taldo1, Tamm41, Tanc1, Tanc2,
Tango2, Tango6, Tank, Taok1, Taok2, Taok3, Tap1, Tap2, Tapbp, Tapbpl, Tapt1, Tarbp1, Tarbp2, Tardbp, Tars1, Tars2, Tars3, Tas1r1, Tas1r2, Tasor, Tasor2, Tasp1, Tatdn1, Tatdn2, Tatdn3,
Tax1bp1, Tax1bp3, Taz, Tbc1d1, Tbc1d10a, Tbc1d10b, Tbc1d10c, Tbc1d12, Tbc1d13, Tbc1d14, Tbc1d15, Tbc1d16, Tbc1d17, Tbc1d19, Tbc1d2, Tbc1d20, Tbc1d22a, Tbc1d22b, Tbc1d23, Tbc1d24, Tbc1d25, Tbc1d2b, Tbc1d31, Tbc1d32, Tbc1d4,
Tbc1d5, Tbc1d7, Tbc1d8, Tbc1d8b, Tbc1d9b, Tbca, Tbcc, Tbccd1, Tbcd, Tbce, Tbcel, Tbck, Tbk1, Tbkbp1, Tbl1x, Tbl1xr1, Tbl2, Tbl3, Tbp, Tbrg1, Tbrg4, Tbx2, Tbx3, Tbx4, Tbxa2r,
Tbxas1, Tc2n, Tcaf1, Tcaim, Tcam1, Tcea1, Tcea2, Tcea3, Tceal8, Tceal9, Tceanc, Tcerg1, Tcf12, Tcf3, Tcf4, Tcf7, Tcf7l2, Tchp, Tcim, Tcirg1, Tcof1, Tcp1, Tcp11l1, Tcp11l2, Tcta,
Tcte2, Tctn1, Tctn3, Tdg, Tdp1, Tdp2, Tdrd3, Tdrd7, Tdrkh, Tdrp, Tec, Tecpr1, Tecr, Tedc1, Tedc2, Teddm2, Tef, Tefm, Tek, Ten1, Tenm3, Tent2, Tent4a, Tent5b, Tent5d,
Tepsin, Terf1, Terf2ip, Tert, Tes, Tesk1, Tesk2, Tesmin, Tet2, Tet3, Tex10, Tex12, Tex14, Tex19.1, Tex2, Tex22, Tex261, Tex264, Tex30, Tex9, Tfam, Tfb1m, Tfb2m, Tfcp2, Tfcp2l1,
Tfdp1, Tfdp2, Tfe3, Tfeb, Tff1, Tfg, Tfpt, Tfr2, Tfrc, Tgds, Tgfa, Tgfb1, Tgfb3, Tgfbr1, Tgfbr3, Tgfbrap1, Tgif1, Tgif2, Tgm1, Tgm2, Tgoln1, Tgs1, Tha1, Thada, Thap1,
Thap12, Thap2, Thap3, Thap4, Thap7, Thbs3, Them4, Them5, Them6, Them7, Thg1l, Thnsl1, Thnsl2, Thoc1, Thoc2, Thoc3, Thoc6, Thoc7, Thop1, Thpo, Thra, Thrap3, Thrb, Thsd1, Thsd4,
Thtpa, Thumpd1, Thumpd2, Thumpd3, Thyn1, Tia1, Tial1, Ticam1, Tie1, Tifa, Tigar, Tigd2, Tigd5, Timcc, Timd2, Timeless, Timm10, Timm10b, Timm13, Timm17a, Timm17b, Timm21, Timm22, Timm44, Timm50,
Timm8a1, Timm8b, Timp3, Tinf2, Tiparp, Tipin, Tiprl, Tirap, Tjap1, Tjp1, Tjp2, Tjp3, Tk1, Tk2, Tkfc, Tlcd2, Tlcd3a, Tlcd3b, Tle1, Tle3, Tle4, Tle5, Tle6, Tlk2, Tln1,
Tlnrd1, Tlr1, Tlr12, Tlr3, Tlr4, Tlr5, Tlx2, Tm2d1, Tm2d2, Tm2d3, Tm4sf4, Tm6sf1, Tm6sf2, Tm7sf2, Tm9sf1, Tm9sf2, Tm9sf3, Tma16, Tma7, Tmbim1, Tmbim4, Tmbim6, Tmc1, Tmc4, Tmc6,
Tmcc1, Tmcc2, Tmcc3, Tmco1, Tmco4, Tmco6, Tmed1, Tmed10, Tmed2, Tmed3, Tmed4, Tmed5, Tmed7, Tmed8, Tmed9, Tmem100, Tmem101, Tmem102, Tmem106a, Tmem106b, Tmem109, Tmem11, Tmem115, Tmem116, Tmem120a,
Tmem120b, Tmem123, Tmem125, Tmem126a, Tmem126b, Tmem127, Tmem128, Tmem131, Tmem131l, Tmem132a, Tmem135, Tmem138, Tmem140, Tmem143, Tmem147, Tmem14c, Tmem150a, Tmem150c, Tmem151a, Tmem156, Tmem158, Tmem160, Tmem161a, Tmem161b, Tmem164,
Tmem165, Tmem167, Tmem167b, Tmem168, Tmem169, Tmem170, Tmem170b, Tmem171, Tmem175, Tmem179b, Tmem18, Tmem183a, Tmem184a, Tmem184c, Tmem186, Tmem19, Tmem191, Tmem192, Tmem198b, Tmem200b, Tmem201, Tmem203, Tmem205, Tmem208, Tmem209,
Tmem214, Tmem216, Tmem217, Tmem219, Tmem220, Tmem222, Tmem223, Tmem229b, Tmem230, Tmem234, Tmem237, Tmem239, Tmem242, Tmem243, Tmem245, Tmem248, Tmem25, Tmem256, Tmem258, Tmem259, Tmem260, Tmem263, Tmem266, Tmem267, Tmem270,
Tmem33, Tmem35b, Tmem37, Tmem38a, Tmem38b, Tmem39a, Tmem39b, Tmem41a, Tmem41b, Tmem42, Tmem43, Tmem44, Tmem45a, Tmem47, Tmem50a, Tmem50b, Tmem51, Tmem53, Tmem54, Tmem60, Tmem63a, Tmem63b, Tmem64, Tmem65, Tmem68,
Tmem70, Tmem79, Tmem80, Tmem82, Tmem86a, Tmem86b, Tmem87a, Tmem87b, Tmem89, Tmem8b, Tmem9, Tmem94, Tmem97, Tmem98, Tmem9b, Tmf1, Tmie, Tmod3, Tmppe, Tmprss2, Tmprss6, Tmsb10, Tmt1a, Tmt1b, Tmtc2,
Tmtc3, Tmtc4, Tmub1, Tmub2, Tmx1, Tmx3, Tmx4, Tnfaip1, Tnfaip2, Tnfaip3, Tnfaip6, Tnfaip8, Tnfaip8l1, Tnfaip8l2, Tnfaip8l3, Tnfrsf10b, Tnfrsf12a, Tnfrsf14, Tnfrsf19, Tnfrsf1a, Tnfrsf23, Tnfrsf9, Tnfsf10, Tnfsf12, Tnfsfm13,
Tnip1, Tnip2, Tnk1, Tnk2, Tnks, Tnks2, Tnnt1, Tnnt3, Tnpo1, Tnpo2, Tnpo3, Tnrc18, Tnrc6a, Tnrc6b, Tns1, Tns3, Tob1, Tob2, Toe1, Togaram2, Tollip, Tom1, Tom1l1, Tom1l2, Tomm20,
Tomm34, Tomm40, Tomm5, Tomm6, Tomm70a, Tomt, Top1, Top2b, Top3a, Top6bl, Topbp1, Tor1aip1, Tor1aip2, Tor1b, Tor2a, Tor3a, Tox4, Tp63, Tpcn1, Tpd52l1, Tpd52l2, Tpgs1, Tpgs2, Tpk1, Tpm1,
Tpm3, Tpm4, Tpmt, Tpp1, Tpp2, Tppp, Tppp3, Tpr, Tpra1, Tprg1l, Tprn, Tpst1, Tpst2, Trabd, Trabd2b, Traf3ip2, Traf4, Traf6, Traf7, Trafd1, Traip, Trak2, Tram1, Tram2, Trappc1,
Trappc11, Trappc12, Trappc13, Trappc2, Trappc2b, Trappc2l, Trappc4, Trappc5, Trappc6a, Trappc6b, Trappc8, Trappc9, Trdmt1, Treh, Trex1, Trf, Triap1, Trib1, Trib2, Trib3, Trim11, Trim12c, Trim14, Trim17, Trim21,
Trim23, Trim24, Trim26, Trim27, Trim28, Trim3, Trim30d, Trim32, Trim34a, Trim35, Trim37, Trim39, Trim41, Trim46, Trim47, Trim56, Trim59, Trim62, Trim69, Trim71, Trim8, Trio, Triobp, Trip10, Trip12,
Trip4, Trip6, Triqk, Trir, Trit1, Trmo, Trmt1, Trmt10a, Trmt10b, Trmt10c, Trmt11, Trmt112, Trmt13, Trmt1l, Trmt2a, Trmt44, Trmt6, Trmt61a, Trmt9b, Trmu, Trnau1ap, Trnt1, Trp53, Trp53bp1, Trp53bp2,
Trp53inp2, Trp53rkb, Trpc4ap, Trpm4, Trpm7, Trpm8, Trps1, Trrap, Trub2, Tsc1, Tsc2, Tsc22d1, Tsc22d2, Tsc22d3, Tsc22d4, Tsen15, Tsen2, Tsen54, Tsfm, Tsga10, Tsga10ip, Tshz2, Tsku, Tsn, Tsnax,
Tsnaxip1, Tspan12, Tspan13, Tspan14, Tspan17, Tspan2, Tspan31, Tspan33, Tspan4, Tspan5, Tspan9, Tspoap1, Tspyl1, Tspyl2, Tspyl4, Tsr1, Tsr2, Tsr3, Tssc4, Tst, Tstd1, Tstd2, Tstd3, Ttbk2, Ttc1,
Ttc12, Ttc13, Ttc14, Ttc16, Ttc17, Ttc19, Ttc21a, Ttc21b, Ttc3, Ttc32, Ttc33, Ttc36, Ttc38, Ttc39b, Ttc39c, Ttc39d, Ttc4, Ttc41, Ttc5, Ttc6, Ttc7, Ttc7b, Ttf2, Tti1, Tti2,
Ttl, Ttll1, Ttll11, Ttll12, Ttll13, Ttll3, Ttll4, Ttll5, Ttll8, Ttll9, Ttpa, Ttpal, Ttr, Ttyh1, Ttyh3, Tuba1c, Tuba4a, Tubb2a, Tubb4b, Tubb5, Tubd1, Tube1, Tubg1, Tubgcp3, Tubgcp4,
Tubgcp6, Tufm, Tulp4, Tusc1, Tusc2, Tusc3, Tut1, Tut4, Tut7, Tvp23b, Twf1, Twf2, Twnk, Twsg1, Txlna, Txn1, Txndc16, Txndc17, Txndc5, Txndc9, Txnip, Txnl1, Txnl4a, Txnl4b, Txnrd1,
Txnrd2, Txnrd3, Tymp, Tyms, Tyro3, Tysnd1, Tyw1, Tyw2, Tyw3, Tyw5, Tzmp1, U2af1, U2af2, U2surp, Uap1, Uap1l1, Uba1, Uba3, Uba5, Uba52, Uba6, Uba7, Ubac1, Ubac2, Ubald1,
Ubald2, Ubap1, Ubap2, Ubap2l, Ubb, Ubc, Ube2a, Ube2b, Ube2c, Ube2d1, Ube2d2a, Ube2d3, Ube2e1, Ube2e2, Ube2f, Ube2g1, Ube2g2, Ube2h, Ube2i, Ube2j1, Ube2j2, Ube2k, Ube2l3, Ube2l6, Ube2m,
Ube2n, Ube2q1, Ube2q2, Ube2ql1, Ube2r2, Ube2u, Ube2v1, Ube2w, Ube2z, Ube3a, Ube3b, Ube3c, Ube4a, Ube4b, Ubfd1, Ubiad1, Ubl3, Ubl4a, Ubl5, Ubl7, Ublcp1, Ubn1, Ubn2, Ubox5, Ubp1,
Ubqln1, Ubqln2, Ubqln4, Ubr2, Ubr4, Ubr5, Ubr7, Ubtd1, Ubxn1, Ubxn10, Ubxn11, Ubxn2a, Ubxn2b, Ubxn4, Uchl3, Uchl5, Uck1, Uck2, Uckl1, Ucp2, Uevld, Ufl1, Ufsp1, Ufsp2, Ugcg,
Ugdh, Uggt1, Ugp2, Ugt1a1, Ugt1a5, Ugt1a6b, Ugt1a8, Ugt2a3, Ugt2b1, Ugt2b34, Ugt2b35, Ugt2b36, Ugt3a2, Uhmk1, Uhrf1, Uhrf2, Uimc1, Ulk1, Ulk2, Ulk4, Umps, Unc119, Unc119b, Unc13a, Unc45a,
Unc50, Unc5b, Unc5d, Unc93b1, Ung, Unk, Unkl, Uox, Upb1, Upf1, Upf2, Upf3a, Upf3b, Upp1, Upp2, Uprt, Uqcc1, Uqcc2, Uqcc4, Uqcc5, Uqcc6, Uqcr10, Uqcr11, Uqcrb, Uqcrc1,
Uqcrc2, Uqcrfs1, Uqcrh, Uqcrq, Urad, Urah, Urb1, Urb2, Urgcp, Uri1, Urm1, Uroc1, Urod, Uros, Usb1, Use1, Usf2, Usf3, Uso1, Usp1, Usp10, Usp12, Usp13, Usp14, Usp15,
Usp16, Usp18, Usp19, Usp2, Usp20, Usp21, Usp22, Usp24, Usp25, Usp28, Usp3, Usp30, Usp31, Usp32, Usp33, Usp34, Usp35, Usp36, Usp37, Usp38, Usp4, Usp40, Usp42, Usp43, Usp45,
Usp47, Usp48, Usp49, Usp5, Usp53, Usp54, Usp6nl, Usp8, Usp9x, Uspl1, Utp11, Utp14b, Utp18, Utp23, Utp25, Utp3, Utp6, Uvrag, Uvssa, Uxs1, Vac14, Vamp1, Vamp2, Vamp3, Vamp4,
Vamp5, Vamp8, Vangl1, Vapa, Vapb, Vars1, Vars2, Vash1, Vasp, Vav2, Vav3, Vcan, Vcf1, Vcpip1, Vcpkmt, Vdac1, Vdac2, Vdac3, Vdr, Vegfa, Vegfb, Vezt, Vgf, Vgll4, Vhl,
Vim, Vipas39, Vipr1, Virma, Vkorc1, Vkorc1l1, Vma12, Vma21, Vma22, Vmac, Vmn1r4, Vmp1, Vnn3, Vpreb3, Vps11, Vps13a, Vps13b, Vps13c, Vps13d, Vps16, Vps18, Vps25, Vps26a, Vps26b, Vps26c,
Vps28, Vps29, Vps33a, Vps33b, Vps35, Vps35l, Vps36, Vps37a, Vps37b, Vps37c, Vps37d, Vps45, Vps4a, Vps4b, Vps50, Vps51, Vps52, Vps53, Vps54, Vps72, Vps9d1, Vrk1, Vrk2, Vrk3, Vsig10,
Vta1, Vti1a, Vti1b, Vtn, Vwa1, Vwa2, Vwa3b, Vwa5a, Vwa8, Vwce, Vwf, Wac, Wapl, Wars1, Wars2, Wasf1, Wasf2, Washc1, Washc3, Washc4, Wasl, Wbp1, Wbp11, Wbp1l, Wbp2,
Wbp4, Wdfy1, Wdfy2, Wdfy3, Wdhd1, Wdpcp, Wdr1, Wdr11, Wdr12, Wdr18, Wdr19, Wdr24, Wdr25, Wdr26, Wdr3, Wdr31, Wdr33, Wdr36, Wdr37, Wdr38, Wdr4, Wdr41, Wdr43, Wdr44, Wdr45,
Wdr45b, Wdr46, Wdr48, Wdr53, Wdr55, Wdr59, Wdr5b, Wdr6, Wdr62, Wdr7, Wdr70, Wdr73, Wdr76, Wdr77, Wdr81, Wdr82, Wdr83, Wdr83os, Wdr89, Wdr90, Wdr91, Wdsub1, Wfdc3, Wfdc9, Wfs1,
Whamm, Whr1, Wif1, Wipf3, Wipi1, Wiz, Wnk1, Wnt10a, Wnt5b, Wnt7b, Wrap53, Wrap73, Wrn, Wrnip1, Wsb1, Wsb2, Wtap, Wwc1, Wwc2, Wwox, Wwp1, Wwp2, Wwtr1, Xab2, Xaf1,
Xbp1, Xdh, Xiap, Xirp1, Xkr5, Xkr6, Xkr8, Xndc1, Xntrpc, Xpa, Xpc, Xpnpep1, Xpnpep2, Xpnpep3, Xpo1, Xpo4, Xpo5, Xpo6, Xpot, Xpr1, Xrcc1, Xrcc2, Xrcc3, Xrcc4, Xrcc5,
Xrcc6, Xrn1, Xrn2, Xrra1, Xtbd1, Xxylt1, Xylb, Yaf2, Yap1, Yars1, Yars2, Ybx1, Ybx2, Ydjc, Yeats2, Yeats4, Yes1, Yif1a, Yif1b, Yipf2, Yipf3, Yipf4, Yipf5, Yipf6, Yjefn3,
Yju2, Yju2b, Ykt6, Yod1, Ypel1, Ypel2, Ypel3, Ypel5, Yrdc, Ythdc1, Ythdf1, Ythdf2, Ythdf3, Ywhab, Ywhae, Ywhag, Ywhah, Ywhaq, Ywhaz, Yy1, Yy2, Zbed4, Zbp1, Zbtb10, Zbtb11,
Zbtb12, Zbtb14, Zbtb16, Zbtb17, Zbtb18, Zbtb20, Zbtb21, Zbtb22, Zbtb24, Zbtb25, Zbtb3, Zbtb32, Zbtb37, Zbtb38, Zbtb39, Zbtb4, Zbtb40, Zbtb43, Zbtb44, Zbtb45, Zbtb46, Zbtb47, Zbtb48, Zbtb49, Zbtb5,
Zbtb6, Zbtb7a, Zbtb7b, Zbtb7c, Zbtb8os, Zbtb9, Zc2hc1c, Zc3h10, Zc3h12a, Zc3h12c, Zc3h12d, Zc3h13, Zc3h18, Zc3h3, Zc3h4, Zc3h6, Zc3h7a, Zc3hav1, Zc3hav1l, Zcchc14, Zcchc17, Zcchc2, Zcchc24, Zcchc4, Zcchc7,
Zcchc8, Zcrb1, Zcwpw1, Zdhhc13, Zdhhc16, Zdhhc17, Zdhhc18, Zdhhc20, Zdhhc21, Zdhhc3, Zdhhc4, Zdhhc5, Zdhhc6, Zdhhc7, Zdhhc8, Zdhhc9, Zeb1, Zeb2, Zer1, Zfand1, Zfand2a, Zfand2b, Zfand3, Zfand4, Zfand5,
Zfas1, Zfc3h1, Zfhx2, Zfp1, Zfp1003, Zfp1006, Zfp101, Zfp106, Zfp111, Zfp112, Zfp113, Zfp119a, Zfp119b, Zfp12, Zfp128, Zfp13, Zfp141, Zfp142, Zfp143, Zfp146, Zfp148, Zfp174, Zfp180, Zfp182, Zfp189,
Zfp2, Zfp207, Zfp212, Zfp219, Zfp236, Zfp24, Zfp26, Zfp263, Zfp273, Zfp276, Zfp277, Zfp28, Zfp280b, Zfp280c, Zfp280d, Zfp281, Zfp282, Zfp292, Zfp316, Zfp318, Zfp319, Zfp322a, Zfp324, Zfp326, Zfp35,
Zfp354a, Zfp354b, Zfp354c, Zfp358, Zfp362, Zfp367, Zfp369, Zfp36l1, Zfp36l2, Zfp37, Zfp384, Zfp385b, Zfp386, Zfp395, Zfp397, Zfp398, Zfp40, Zfp407, Zfp408, Zfp41, Zfp410, Zfp414, Zfp420, Zfp422, Zfp426,
Zfp428, Zfp429, Zfp438, Zfp442, Zfp444, Zfp446, Zfp451, Zfp454, Zfp457, Zfp46, Zfp462, Zfp467, Zfp472, Zfp473, Zfp507, Zfp51, Zfp512, Zfp512b, Zfp513, Zfp516, Zfp518a, Zfp518b, Zfp524, Zfp532, Zfp54,
Zfp553, Zfp558, Zfp560, Zfp563, Zfp566, Zfp568, Zfp574, Zfp579, Zfp58, Zfp583, Zfp592, Zfp593, Zfp597, Zfp598, Zfp599, Zfp606, Zfp607b, Zfp609, Zfp612, Zfp617, Zfp619, Zfp62, Zfp622, Zfp623, Zfp628,
Zfp629, Zfp638, Zfp639, Zfp644, Zfp646, Zfp65, Zfp652, Zfp653, Zfp655, Zfp658, Zfp661, Zfp664, Zfp667, Zfp668, Zfp672, Zfp68, Zfp687, Zfp688, Zfp689, Zfp69, Zfp691, Zfp692, Zfp696, Zfp697, Zfp7,
Zfp703, Zfp704, Zfp706, Zfp707, Zfp708, Zfp709, Zfp710, Zfp715, Zfp719, Zfp729a, Zfp729b, Zfp738, Zfp74, Zfp740, Zfp746, Zfp747, Zfp747l1, Zfp748, Zfp750, Zfp758, Zfp759, Zfp760, Zfp764, Zfp764l1, Zfp768,
Zfp770, Zfp771, Zfp784, Zfp787, Zfp809, Zfp825, Zfp827, Zfp830, Zfp839, Zfp84, Zfp846, Zfp865, Zfp866, Zfp867, Zfp87, Zfp871, Zfp874a, Zfp874b, Zfp879, Zfp882, Zfp90, Zfp91, Zfp933, Zfp937, Zfp94,
Zfp940, Zfp942, Zfp944, Zfp945, Zfp948, Zfp949, Zfp952, Zfp953, Zfp954, Zfp956, Zfp958, Zfp963, Zfp971, Zfp974, Zfp984, Zfp995, Zfpl1, Zfpm1, Zfr, Zfr2, Zfx, Zfyve1, Zfyve16, Zfyve19, Zfyve21,
Zfyve26, Zfyve9, Zglp1, Zgpat, Zgrf1, Zhx2, Zhx3, Zic1, Zkscan1, Zkscan14, Zkscan17, Zkscan3, Zkscan5, Zkscan6, Zkscan7, Zkscan8, Zmat1, Zmat2, Zmat3, Zmat5, Zmiz2, Zmpste24, Zmym1, Zmym2, Zmym4,
Zmym5, Zmym6, Zmynd11, Zmynd12, Zmynd15, Zmynd19, Zmynd8, Znfx1, Zng1, Znhit1, Znhit2, Znhit3, Znhit6, Znrd2, Znrf1, Znrf2, Znrf3, Zpbp, Zpbp2, Zpr1, Zranb1, Zranb2, Zranb3, Zrsr2, Zrsr2-ps1,
Zscan12, Zscan2, Zscan20, Zscan21, Zscan25, Zscan29, Zswim1, Zswim4, Zswim6, Zswim7, Zswim8, Zswim9, Zup1, Zwilch, Zwint, Zxdc, Zyg11b, Zyx, Zzef1, Zzz3
